# PMC12082684-NIHMS2076719-supplement-6.xlsx-HAND1_bound_LTR2B-Gene_Name_HAND1

Organism: Homo sapiens
Source: Harmonizome dataset Rummagene Transcription Factor Associations 2026
Set type: transcription factor
Association: gene-transcription factor associations from automated text-mining of biomedical literature
Measurement: association by text-mining

Genes (19):
- ZNF626 (zinc finger protein 626)
- C1orf115 (chromosome 1 open reading frame 115)
- ANKS1A (ankyrin repeat and sterile alpha motif domain containing 1A)
- FUT8 (fucosyltransferase 8)
- P2RY6 (pyrimidinergic receptor P2Y6)
- RAB11A (RAB11A, member RAS oncogene family)
- OR2B11 (olfactory receptor family 2 subfamily B member 11)
- OR5H1 (olfactory receptor family 5 subfamily H member 1)
- PTCHD1 (patched domain containing 1)
- DHRS7B (dehydrogenase/reductase 7B)
- ADCY10 (adenylate cyclase 10)
- SAMD3 (sterile alpha motif domain containing 3)
- VIPR2 (vasoactive intestinal peptide receptor 2)
- ZNF83 (zinc finger protein 83)
- CNTNAP2 (contactin associated protein 2)
- POLD3 (DNA polymerase delta 3, accessory subunit)
- ACTC1 (actin alpha cardiac muscle 1)
- ERVH48-1 (endogenous retrovirus group 48 member 1, envelope)
- HTR1E (5-hydroxytryptamine receptor 1E)

Study: PMC12082684
